Squamous cell carcinoma of vulva
Homo sapiens, DisGeNET, all sources

UMLS: C0280856
Class: Neoplastic Process

Score 0.1 to 0.3 (4):
- CDKN2A (cyclin dependent kinase inhibitor 2A)
- TP53 (tumor protein p53)
- DOCK8 (dedicator of cytokinesis 8)
- H3P10 (H3 histone pseudogene 10)

Score below 0.1, mostly text-mined (53):
- EGFR (epidermal growth factor receptor)
- HRAS (HRas proto-oncogene, GTPase)
- PIK3CA (phosphatidylinositol-4,5-bisphosphate 3-kinase catalytic subunit alpha)
- MAPK8IP2 (mitogen-activated protein kinase 8 interacting protein 2)
- AKT1 (AKT serine/threonine kinase 1)
- CCND1 (cyclin D1)
- CCNB1 (cyclin B1)
- CD44 (CD44 molecule (IN blood group))
- CDK1 (cyclin dependent kinase 1)
- CHEK1 (checkpoint kinase 1)
- FGFR3 (fibroblast growth factor receptor 3)
- GNB3 (G protein subunit beta 3)
- GSTP1 (glutathione S-transferase pi 1)
- HLA-E (major histocompatibility complex, class I, E)
- HLA-G (major histocompatibility complex, class I, G)
- HTC2 (hypertrichosis 2 (generalized, congenital))
- IL2 (interleukin 2)
- IRF6 (interferon regulatory factor 6)
- LMO7 (LIM domain 7)
- SMAD4 (SMAD family member 4)
- MDM2 (MDM2 proto-oncogene)
- MMP12 (matrix metallopeptidase 12)
- SERPINA1 (serpin family A member 1)
- PTCH1 (patched 1)
- PTHLH (parathyroid hormone like hormone)
- RARB (retinoic acid receptor beta)
- ROCK1 (Rho associated coiled-coil containing protein kinase 1)
- RPE65 (retinoid isomerohydrolase RPE65)
- SH3GL2 (SH3 domain containing GRB2 like 2, endophilin A1)
- SLPI (secretory leukocyte peptidase inhibitor)
- STAT1 (signal transducer and activator of transcription 1)
- TRBV20OR9-2 (T cell receptor beta variable 20/OR9-2 (non-functional))
- UVRAG (UV radiation resistance associated)
- HMGA2 (high mobility group AT-hook 2)
- TP63 (tumor protein p63)
- MFHAS1 (multifunctional ROCO family signaling regulator 1)
- PDPN (podoplanin)
- CKAP4 (cytoskeleton associated protein 4)
- SEC14L2 (SEC14 like lipid binding 2)
- CADM1 (cell adhesion molecule 1)
- LRIG1 (leucine rich repeats and immunoglobulin like domains 1)
- CD274 (CD274 molecule)
- KRT20 (keratin 20)
- FBXW7 (F-box and WD repeat domain containing 7)
- MIB1 (MIB E3 ubiquitin protein ligase 1)
- PLXDC2 (plexin domain containing 2)
- MIR30C1 (microRNA 30c-1)
- MIR30C2 (microRNA 30c-2)
- MIR93 (microRNA 93)
- MIR425 (microRNA 425)
- MIR590 (microRNA 590)
- MIR3147 (microRNA 3147)
- MIR4712 (microRNA 4712)
